Kinase: IKBKB (inhibitor of nuclear factor kappa B kinase subunit beta)
Species: Homo sapiens
Database: KEA3, mentha library
Content: binding partners from mentha

Interacting proteins (167):
ACTG1, AKT1, AURKA, BCL10, BCL2, BIRC3, BRAP, BTRC, C1QBP, CALM3, CASP8, CCAR2, CD40, CDC37, CDKN2A, CHUK, CLTC, COMMD7, COPS3, COPS4, COPS5, COPS7A, CREBBP, CSF2RA, CSF2RB,
CSNK2B, CTNNB1, CUEDC2, CUL1, CUL3, DHCR24, DPP4, DUSP1, EGLN3, EIF2AK2, ELP1, EPRS1, ERC1, FAF1, FANCA, FKBP4, FKBP5, FLNA, FLNC, FOXO3, GLI1, HNRNPU, HOMER3, HSP90AA1, HSP90AB1,
HSPA1A, HSPA1L, HSPA5, HSPA8, HSPA9, HSPB1, HTT, IKBKB, IKBKE, IKBKG, IQGAP1, IRAK1, IRF3, IRS1, ITCH, JUN, KEAP1, KLHL21, LATS2, LYZ, MACROD1, MAP3K1, MAP3K11, MAP3K13, MAP3K14,
MAP3K21, MAP3K3, MAP3K7, MAPK14, MARK3, MAVS, MEOX2, MTOR, MUC1, MYD88, MYH10, NAA20, NCOA3, NEDD4L, NFKB1, NFKB2, NFKBIA, NFKBIB, NGFR, NLRC5, NLRP2, NLRX1, PARP1, PELI1, PKM,
PLK1, PPARG, PPM1B, PPP1CA, PPP1R15A, PPP2CA, PPP2R3C, PRDX3, PRKCA, PRKCB, PRKCD, PRKCE, PRKCI, PRKCQ, PRKDC, PSG1, PYCARD, PYGL, RAN, RELA, RICTOR, RIPK1, ROCK1, RPTOR, SASH1,
SHARPIN, SLC25A13, SLC25A22, SMARCC1, SMN2, SQSTM1, SRC, STAP2, STAT3, STK26, TAB1, TAB2, TAB3, TBK1, TFAP2C, TIMM50, TNF, TNFAIP3, TNFRSF1A, TNIP2, TP53, TP63, TP73, TPX2, TRAF1,
TRAF2, TRAF3IP2, TRAF6, TRAPPC9, TRIM21, TRIM27, TRIM40, TRPC4AP, TSC1, TUBA3D, TUBB, TUBB2B, TUBB4A, TWIST1, USP18, USP4, VDAC1
